Organism: Homo sapiens
Source: miEAA, NPInter mature

microRNAs (79):
hsa-miR-3180-3p, hsa-miR-15b-3p, hsa-miR-628-3p, hsa-miR-3169, hsa-miR-622, hsa-miR-338-3p, hsa-miR-302c-3p, hsa-miR-761, hsa-miR-3190-5p, hsa-miR-4290, hsa-miR-302d-3p, hsa-miR-3182, hsa-miR-1471, hsa-miR-381-3p, hsa-miR-302e, hsa-miR-30d-3p, hsa-miR-302a-3p, hsa-miR-766-3p, hsa-miR-3150a-3p, hsa-miR-1976, hsa-miR-519c-3p, hsa-miR-520b-3p, hsa-miR-424-3p, hsa-miR-1911-3p, hsa-miR-29b-2-5p,
hsa-miR-205-5p, hsa-miR-16-2-3p, hsa-miR-497-3p, hsa-miR-30e-3p, hsa-miR-519b-3p, hsa-miR-298, hsa-miR-618, hsa-miR-15a-3p, hsa-miR-520a-3p, hsa-miR-130b-3p, hsa-miR-199a-3p, hsa-miR-373-3p, hsa-miR-520d-3p, hsa-miR-1207-3p, hsa-miR-520e-3p, hsa-miR-548t-5p, hsa-miR-922, hsa-miR-486-3p, hsa-miR-520c-3p, hsa-miR-610, hsa-miR-214-3p, hsa-miR-377-3p, hsa-miR-93-3p, hsa-miR-744-3p, hsa-miR-3191-3p,
hsa-miR-199b-3p, hsa-miR-101-3p, hsa-miR-300, hsa-miR-195-3p, hsa-miR-302b-3p, hsa-miR-30c-1-3p, hsa-miR-519a-3p, hsa-miR-3129-5p, hsa-miR-3154, hsa-miR-1237-3p, hsa-miR-30b-3p, hsa-miR-3186-3p, hsa-miR-1226-3p, hsa-miR-4291, hsa-miR-1303, hsa-miR-412-3p, hsa-miR-16-1-3p, hsa-miR-4267, hsa-miR-924, hsa-miR-3158-3p, hsa-miR-30a-3p, hsa-miR-623, hsa-miR-3179, hsa-miR-485-3p, hsa-miR-372-3p,
hsa-miR-562, hsa-miR-3202, hsa-miR-615-3p, hsa-miR-1909-3p

microRNA set: JUNB
